X-Linked Csnb
Homo sapiens, Harmonizome dataset DisGeNET Gene-Disease Associations

Link: https://www.disgenet.org/browser/0/1/0/C3711543
Set type: disease
Association: gene-disease associations curated from genetic association studies
Measurement: genetic association by data aggregation from genome-wide association and other genetic association studies

Genes (13):
CACNA1F, GNAT1, GNB3, GPR179, GRM6, LRIT3, NYX, OTC, PDE6B, RHO, SAG, SLC24A1, TRPM1
